# chr11 62789815 62792771

Organism: Homo sapiens
Source: miEAA, miRBase Cluster precursor

microRNAs (2):
- hsa-mir-6514
- hsa-mir-6748
